Organism: Danio rerio
Source: Alliance of Genome Resources disease annotations
Evidence codes: IEA electronic annotation

Associated genes (2):
- arg1 (arginase 1): implicated via orthology, IEA based on ARG1 (Hsa); IEA based on ARG1 (Hsa), Arg1 (Mmu)
- arg2 (arginase 2): implicated via orthology, IEA based on Arg (Dme), argn-1 (Cel)

Disease: hyperargininemia
An urea cycle disorder that involves arginase deficiency resulting in elevated levels of plasma arginine.
Identifier: DOID:9278
Synonyms: ARG1 deficiencies; ARG1 deficiency; arginase deficiencies; Arginase Deficiency; arginase deficiency disease; arginase deficiency diseases
Parent terms: is a urea cycle disorder
